# MP_ABNORMAL_TROPHOBLAST_GLYCOGEN_CELL_MORPHOLOGY

Organism: Mus musculus
Source: MSigDB 2026.2.Mm, Mammalian Phenotype Ontology

any structural anomaly of a glycogen-accumulating trophoblast cell that arises in the junctional zone of the placenta

Members (11):
- Prl7d1 (prolactin family 7, subfamily d, member 1)
- Sp3 (trans-acting transcription factor 3)
- Phlda2 (pleckstrin homology like domain, family A, member 2)
- Dlk1 (delta like non-canonical Notch ligand 1)
- Alkbh1 (alkB homolog 1, histone H2A dioxygenase)
- Esx1 (extraembryonic, spermatogenesis, homeobox 1)
- Slc38a4 (solute carrier family 38, member 4)
- Adgrg6 (adhesion G protein-coupled receptor G6)
- Ptp4a2 (protein tyrosine phosphatase 4a2)
- Csf2 (colony stimulating factor 2 (granulocyte-macrophage))
- Akt1 (Akt serine/threonine kinase 1)

Exact source: MP:0008958
